Organism: Homo sapiens
Source: Probes & Drugs

Targets (7):
- MEN1 (menin 1): biochemical pActivity 4.4
- KMT2A (lysine methyltransferase 2A): biochemical pActivity 4.4
- LMNA (lamin A/C): biochemical pActivity 5.0
- PTGER4 (prostaglandin E receptor 4): cellular pActivity 5.58
- HPGD (15-hydroxyprostaglandin dehydrogenase): biochemical pActivity 4.45
- KDM4E (lysine demethylase 4E): biochemical pActivity 4.6
- SMN1 (survival of motor neuron 1, telomeric): biochemical pActivity 4.45

Compound: N-[1]Naphthylacetyl-anthranilsaeure
